pre-malignant neoplasm
Saccharomyces cerevisiae S288C, Alliance of Genome Resources disease annotations

A disease of cellular proliferation that results in abnormal growths in the body, which do not invade or destroy the surrounding tissue but, given enough time, will transform into a cancer.

Identifier: DOID:0060071
Synonyms: Precancerous Condition; precancerous conditions; Preneoplastic Condition; preneoplastic conditions
Parent terms: is a disease of cellular proliferation
Child terms with annotated genes: xeroderma pigmentosum (9); in situ carcinoma (30); actinic keratosis (1); Leukoplakia (5)
Evidence codes: IEA electronic annotation

Associated genes (7):
- HOG1 (mitogen-activated protein kinase HOG1): marker via orthology, IEA based on Mapk9 (Rno)
- GTT2 (glutathione transferase GTT2): implicated via orthology, IEA based on GSTT1 (Hsa)
- MRK1 (putative serine/threonine protein kinase MRK1): implicated via orthology, IEA based on Gsk3b (Rno)
- RIM11 (serine/threonine protein kinase RIM11): implicated via orthology, IEA based on Gsk3b (Rno)
- FUS3 (mitogen-activated serine/threonine-protein kinase FUS3): implicated via orthology, IEA based on MAPK1 (Hsa), MAPK3 (Hsa)
- TEL1 (DNA-binding protein kinase TEL1): marker via orthology, IEA based on Atm (Rno)
- KSS1 (mitogen-activated serine/threonine-protein kinase KSS1): implicated via orthology, IEA based on MAPK1 (Hsa), MAPK3 (Hsa)

Further genes annotated to more specific terms (41):
- RAD3 (TFIIH/NER complex ATP-dependent 5'-3' DNA helicase subunit RAD3)
- CLB6 (B-type cyclin CLB6)
- GCY1 (glycerol 2-dehydrogenase (NADP(+)) GCY1)
- YJR096W (aldo-keto reductase superfamily protein)
- PHO8 (alkaline phosphatase PHO8)
- SKM1 (putative serine/threonine protein kinase SKM1)
- CAK1 (cyclin-dependent protein kinase-activating kinase CAK1)
- GRE3 (trifunctional aldehyde reductase/xylose reductase/glucose 1-dehydrogenase (NADP(+)))
- HTA2 (histone H2A)
- HDA1 (histone deacetylase HDA1)
- NUF2 (kinetochore-associated Ndc80 complex subunit NUF2)
- EST2 (telomerase reverse transcriptase)
- CLB3 (B-type cyclin CLB3)
- RAD1 (ssDNA endodeoxyribonuclease RAD1)
- SCH9 (serine/threonine protein kinase SCH9)
- CLB5 (B-type cyclin CLB5)
- RAD4 (Rad4p)
- CLB2 (B-type cyclin CLB2)
- PKC1 (protein kinase C)
- CLA4 (serine/threonine protein kinase CLA4)
- IPL1 (aurora kinase)
- MRL1 (Mrl1p)
- TOP2 (DNA topoisomerase 2)
- RAD26 (DNA-dependent ATPase RAD26)
- RAD10 (DNA repair protein RAD10)
- NPL3 (mRNA-binding protein NPL3)
- RAD2 (ssDNA endodeoxyribonuclease RAD2)
- CLB4 (B-type cyclin CLB4)
- MLH1 (mismatch repair ATPase MLH1)
- MSH2 (mismatch repair ATPase MSH2)
- RAD14 (DNA repair protein RAD14)
- YPR1 (trifunctional aldehyde reductase/carbonyl reductase (NADPH)/glucose 1-dehydrogenase (NADP(+)) YPR1)
- ERG5 (C-22 sterol desaturase)
- RPD3 (histone deacetylase RPD3)
- CLB1 (B-type cyclin CLB1)
- HTA1 (histone H2A)
- PBS2 (mitogen-activated protein kinase kinase PBS2)
- RAD30 (DNA-directed DNA polymerase eta)
- SSL2 (TFIIH/NER complex ATPase/helicase subunit SSL2)
- TEP1 (putative phosphatidylinositol-3,4,5-trisphosphate 3-phosphatase)
- PHB1 (prohibitin subunit PHB1)
